glyoxalase III activity
Sus scrofa, Gene Ontology annotations

Catalysis of the reaction: methylglyoxal + H2O = D-lactate.

Identifier: GO:0019172
Synonyms: (R)-lactate hydro-lyase; D-lactate dehydratase
Parent terms: is a hydro-lyase activity
Aspect: molecular function
Evidence codes: IBA biological aspect of ancestor

Genes annotated directly (1):
- GATD1 (glutamine amidotransferase class 1 domain containing 1): enables, IBA
